NONHSAG027834
Homo sapiens, miEAA, NPInter mature

microRNAs (11):
hsa-miR-367-3p hsa-miR-363-5p hsa-miR-92a-1-5p hsa-miR-1298-5p hsa-miR-1197 hsa-miR-425-5p hsa-miR-92b-3p hsa-miR-25-3p hsa-miR-452-3p hsa-miR-4676-3p hsa-miR-892c-3p
